Organism: Rattus norvegicus
Source: Gene Ontology annotations
Aspect: cellular component
Evidence codes: IPI physical interaction

Genes annotated directly (1):
- Npr1: part of, IPI PMID:10894551

GO term: ANPR-A receptor complex
A receptor complex composed of two ANPR-A molecules and expressed in the heart atrium in mammals; it plays a major role in the regulation of blood pressure and salt-fluid volume homeostasis. Binding of the ligand AMP in response to atrial distension (high blood volume) leads to guanylate cyclase activity of the ANPR-A receptor complex, thereby elevating intracellular cGMP levels. The end result is a reduction in blood volume and, therefore, a reduction in cardiac output and systemic blood pressure.
Identifier: GO:1990620
Parent terms: is a signaling receptor complex
